Organism: Rattus norvegicus
Source: Reactome, Enrichment Map gene sets
Note: members projected from human orthologs

Genes (4):
Cav1, Dnm2, Nos3, Nostrin

Pathway: NOSTRIN mediated eNOS trafficking
Identifier: 10185117
